microRNA set: FEM1B
Species: Homo sapiens
Database: miEAA, miRTarBase mature

microRNAs (107):
- hsa-miR-6758-3p
- hsa-miR-6499-3p
- hsa-miR-623
- hsa-miR-26b-3p
- hsa-miR-10a-5p
- hsa-miR-550a-3p
- hsa-miR-514b-5p
- hsa-miR-138-5p
- hsa-miR-6852-5p
- hsa-miR-17-5p
- hsa-miR-93-5p
- hsa-miR-302a-5p
- hsa-miR-20a-5p
- hsa-miR-4662a-5p
- hsa-miR-514a-3p
- hsa-miR-1250-3p
- hsa-miR-512-3p
- hsa-miR-4473
- hsa-miR-513c-5p
- hsa-miR-548ah-5p
- hsa-miR-197-5p
- hsa-miR-5087
- hsa-miR-6871-3p
- hsa-miR-373-5p
- hsa-miR-200c-5p
- hsa-miR-499b-3p
- hsa-miR-106a-5p
- hsa-miR-499a-3p
- hsa-miR-511-5p
- hsa-miR-3121-3p
- hsa-miR-4326
- hsa-miR-4755-5p
- hsa-miR-526b-3p
- hsa-miR-4291
- hsa-miR-20b-5p
- hsa-miR-4519
- hsa-miR-5003-3p
- hsa-miR-224-5p
- hsa-miR-3913-3p
- hsa-miR-29a-3p
- hsa-miR-939-3p
- hsa-miR-519d-3p
- hsa-miR-3132
- hsa-miR-5682
- hsa-miR-4477a
- hsa-miR-5692a
- hsa-miR-6861-5p
- hsa-miR-27b-3p
- hsa-miR-514b-3p
- hsa-miR-372-5p
- hsa-miR-6740-3p
- hsa-miR-211-5p
- hsa-miR-6131
- hsa-miR-30c-5p
- hsa-miR-4307
- hsa-miR-489-3p
- hsa-miR-106b-5p
- hsa-miR-585-5p
- hsa-miR-578
- hsa-miR-302c-3p
- hsa-miR-3655
- hsa-miR-8063
- hsa-miR-6742-3p
- hsa-miR-519a-3p
- hsa-miR-6783-3p
- hsa-miR-519c-3p
- hsa-miR-7157-5p
- hsa-miR-340-5p
- hsa-miR-6792-5p
- hsa-miR-646
- hsa-miR-519b-3p
- hsa-miR-616-5p
- hsa-miR-371b-5p
- hsa-miR-5006-3p
- hsa-miR-29b-3p
- hsa-miR-133a-5p
- hsa-miR-27a-3p
- hsa-miR-10b-5p
- hsa-miR-3609
- hsa-miR-520f-3p
- hsa-miR-30d-5p
- hsa-miR-4698
- hsa-miR-186-5p
- hsa-miR-4711-3p
- hsa-miR-224-3p
- hsa-miR-138-1-3p
- hsa-miR-3682-5p
- hsa-miR-7152-3p
- hsa-miR-4310
- hsa-miR-6733-3p
- hsa-miR-371a-5p
- hsa-miR-522-3p
- hsa-miR-29c-3p
- hsa-miR-4659a-3p
- hsa-miR-6875-3p
- hsa-miR-30b-5p
- hsa-miR-1343-3p
- hsa-miR-6715b-3p
- hsa-miR-6507-3p
- hsa-miR-4659b-3p
- hsa-miR-6083
- hsa-miR-153-5p
- hsa-miR-204-5p
- hsa-miR-4694-3p
- hsa-miR-5088-3p
- hsa-miR-1229-5p
- hsa-miR-374b-3p
